Organism: Homo sapiens
Source: Harmonizome dataset GO Molecular Function Annotations 2015
Set type: molecular function

Genes (842):
ABCA1, ABCB11, ABCB9, ABCC11, ABCC2, ABCC3, ABCC5, ABCC8, ABCC9, ABCG1, ADAMTS8, AKR1C4, ANKH, ANO1, ANO10, ANO2, ANO3, ANO4, ANO5, ANO6, ANO7, ANO8, ANO9, ANXA6, AOC1,
AOC3, APOL1, AQP1, AQP10, AQP2, AQP3, AQP4, AQP5, AQP6, AQP7, AQP8, AQP9, ASIC1, ASIC2, ASIC3, ASIC4, ASIC5, ATOX1, ATP11B, ATP12A, ATP1A1, ATP1A2, ATP1A3, ATP1A4, ATP1B1,
ATP1B2, ATP1B3, ATP1B4, ATP2A1, ATP2A2, ATP2A3, ATP2B1, ATP2B2, ATP2B3, ATP2B4, ATP2C1, ATP2C2, ATP4A, ATP4B, ATP5F1A, ATP5F1B, ATP5F1C, ATP5F1D, ATP5F1E, ATP5MC1, ATP5MC2, ATP5MC3, ATP5ME, ATP5MG, ATP5MGL,
ATP5PB, ATP5PD, ATP5PF, ATP5PO, ATP6AP1, ATP6AP1L, ATP6V0A1, ATP6V0A2, ATP6V0A4, ATP6V0B, ATP6V0C, ATP6V0D1, ATP6V0D2, ATP6V0E1, ATP6V0E2, ATP6V1A, ATP6V1B1, ATP6V1B2, ATP6V1C1, ATP6V1C2, ATP6V1E1, ATP6V1E2, ATP6V1F, ATP6V1G1, ATP6V1G2,
ATP6V1G3, ATP6V1H, ATP7A, ATP7B, ATP8A1, AZGP1, AZIN2, BEST1, BEST2, BEST3, BEST4, BSND, CACFD1, CACNA1A, CACNA1B, CACNA1C, CACNA1D, CACNA1E, CACNA1F, CACNA1G, CACNA1H, CACNA1I, CACNA1S, CACNA2D1, CACNA2D2,
CACNA2D3, CACNA2D4, CACNB1, CACNB2, CACNB3, CACNB4, CACNG1, CACNG2, CACNG3, CACNG4, CACNG5, CACNG6, CACNG7, CACNG8, CALHM1, CALHM2, CALHM3, CALHM4, CALHM5, CALHM6, CATSPER1, CATSPER2, CATSPER3, CATSPER4, CCS,
CCT8L2, CDH17, CFTR, CHRFAM7A, CHRNA1, CHRNA10, CHRNA2, CHRNA3, CHRNA4, CHRNA5, CHRNA6, CHRNA9, CHRNB1, CHRNB2, CHRNB3, CHRNB4, CHRND, CHRNE, CHRNG, CLCA1, CLCA2, CLCA4, CLCC1, CLCN1, CLCN2,
CLCN3, CLCN4, CLCN5, CLCN6, CLCN7, CLCNKA, CLCNKB, CLDN16, CLIC1, CLIC2, CLIC3, CLIC4, CLIC5, CLIC6, CNGA1, CNGA2, CNGA3, CNGA4, CNGB1, CNGB3, COA6, COX10, COX11, COX15, COX4I1,
COX4I2, COX5A, COX5B, COX6A1, COX6A2, COX6B1, COX6B2, COX6C, COX7A1, COX7A2, COX7A2L, COX7B, COX7B2, COX7C, COX8A, COX8C, COXFA4, CTNS, CUL5, CYB5A, CYBB, DENND5A, DENND5B, DMAC2L, FKBP1B,
FXYD1, FXYD2, FXYD3, FXYD4, FXYD5, FXYD7, GABRA1, GABRA2, GABRA3, GABRA4, GABRA5, GABRA6, GABRB1, GABRB2, GABRB3, GABRD, GABRE, GABRG1, GABRG2, GABRG3, GABRP, GABRQ, GABRR1, GABRR2, GABRR3,
GAR1, GAS6, GET3, GJA1, GJC1, GJD3, GLRA1, GLRA2, GLRA3, GLRA4, GLRB, GPIHBP1, GPM6A, GRIA1, GRIA2, GRIA3, GRIA4, GRID1, GRID2, GRIK1, GRIK2, GRIK3, GRIK4, GRIK5, GRIN1,
GRIN2A, GRIN2B, GRIN2C, GRIN2D, GRIN3A, GRIN3B, GRM7, HCN1, HCN2, HCN3, HCN4, HPN, HTR3A, HTR3B, HTR3C, HTR3D, HTR3E, HVCN1, IL1RAPL1, ITGAV, ITPR1, ITPR2, ITPR3, JPH2, JPH3,
KCNA1, KCNA10, KCNA2, KCNA3, KCNA4, KCNA5, KCNA6, KCNA7, KCNAB1, KCNAB2, KCNAB3, KCNB1, KCNB2, KCNC1, KCNC2, KCNC3, KCNC4, KCND1, KCND2, KCND3, KCNE1, KCNE2, KCNE3, KCNE4, KCNE5,
KCNF1, KCNG1, KCNG2, KCNG3, KCNG4, KCNH1, KCNH2, KCNH3, KCNH4, KCNH5, KCNH6, KCNH7, KCNH8, KCNIP1, KCNIP2, KCNIP3, KCNIP4, KCNJ1, KCNJ10, KCNJ11, KCNJ12, KCNJ13, KCNJ14, KCNJ15, KCNJ16,
KCNJ2, KCNJ3, KCNJ4, KCNJ5, KCNJ6, KCNJ8, KCNJ9, KCNK1, KCNK10, KCNK12, KCNK13, KCNK15, KCNK16, KCNK17, KCNK18, KCNK2, KCNK3, KCNK4, KCNK5, KCNK6, KCNK7, KCNK9, KCNMA1, KCNMB1, KCNMB2,
KCNMB3, KCNMB4, KCNN1, KCNN2, KCNN3, KCNN4, KCNQ1, KCNQ2, KCNQ3, KCNQ4, KCNQ5, KCNS1, KCNS2, KCNS3, KCNT1, KCNT2, KCNU1, KCNV1, KCNV2, LASP1, LOXHD1, LRRC8A, M6PR, MAGT1, MCL1,
MCOLN1, MCU, MCUB, MIP, MMGT1, MPC1, MPC2, MRS2, MS4A12, MT-ATP6, MT-ATP8, MT-CO1, MT-CO2, MT-CO3, MT-CYB, MTMR6, NALCN, NCS1, NIPA1, NIPA2, NIPAL1, NIPAL2, NIPAL3, NIPAL4, NMUR2,
NNT, NOX1, NOX5, OAZ3, OCA2, OPRM1, ORAI1, P2RX1, P2RX2, P2RX3, P2RX4, P2RX5, P2RX6, P2RX7, PANX1, PCYOX1, PDE2A, PDPN, PEX3, PIEZO1, PIEZO2, PKD1, PKD1L1, PKD1L3, PKD2,
PKD2L1, PKD2L2, PKDREJ, PLP2, PPBP, PSEN1, PTK2B, RASA3, REST, RHAG, RHBG, RHCE, RHCG, RHD, RYR1, RYR2, RYR3, S100A6, SCN10A, SCN11A, SCN1A, SCN1B, SCN2A, SCN2B, SCN3A,
SCN3B, SCN4A, SCN4B, SCN5A, SCN7A, SCN8A, SCN9A, SCNN1A, SCNN1B, SCNN1D, SCNN1G, SEC61G, SERINC1, SERINC2, SERINC3, SERINC5, SFXN1, SFXN2, SFXN3, SFXN4, SFXN5, SHROOM2, SIDT1, SIDT2, SLC10A1,
SLC10A2, SLC10A3, SLC10A4, SLC10A5, SLC10A6, SLC11A1, SLC11A2, SLC12A1, SLC12A2, SLC12A3, SLC12A4, SLC12A5, SLC12A6, SLC12A7, SLC12A9, SLC13A1, SLC13A2, SLC13A3, SLC13A4, SLC13A5, SLC14A1, SLC14A2, SLC15A1, SLC15A2, SLC15A4,
SLC16A1, SLC16A11, SLC16A12, SLC16A13, SLC16A14, SLC16A2, SLC16A3, SLC16A4, SLC16A5, SLC16A6, SLC16A7, SLC16A8, SLC16A9, SLC17A1, SLC17A2, SLC17A3, SLC17A4, SLC17A5, SLC17A6, SLC17A7, SLC17A8, SLC18A1, SLC18A2, SLC18A3, SLC19A2,
SLC19A3, SLC1A1, SLC1A2, SLC1A3, SLC1A4, SLC1A5, SLC1A6, SLC1A7, SLC20A1, SLC20A2, SLC22A1, SLC22A11, SLC22A12, SLC22A13, SLC22A14, SLC22A16, SLC22A2, SLC22A3, SLC22A4, SLC22A5, SLC22A6, SLC22A7, SLC22A8, SLC22A9, SLC23A1,
SLC23A2, SLC24A1, SLC24A2, SLC24A3, SLC24A4, SLC24A5, SLC25A1, SLC25A10, SLC25A11, SLC25A12, SLC25A13, SLC25A15, SLC25A17, SLC25A19, SLC25A22, SLC25A24, SLC25A26, SLC25A29, SLC25A3, SLC25A33, SLC25A36, SLC25A37, SLC25A4, SLC25A42, SLC25A5,
SLC25A6, SLC26A1, SLC26A10P, SLC26A11, SLC26A2, SLC26A3, SLC26A4, SLC26A5, SLC26A6, SLC26A7, SLC26A8, SLC26A9, SLC28A1, SLC28A2, SLC28A3, SLC29A1, SLC29A2, SLC29A3, SLC29A4, SLC2A1, SLC2A10, SLC2A11, SLC2A12, SLC2A13, SLC2A14,
SLC2A2, SLC2A3, SLC2A4, SLC2A5, SLC2A6, SLC2A7, SLC2A8, SLC2A9, SLC30A1, SLC30A10, SLC30A2, SLC30A3, SLC30A4, SLC30A5, SLC30A6, SLC30A7, SLC30A8, SLC30A9, SLC31A1, SLC31A2, SLC32A1, SLC33A1, SLC33A2, SLC34A1, SLC34A2,
SLC34A3, SLC35A1, SLC35A2, SLC35A3, SLC35A4, SLC35A5, SLC35B1, SLC35B2, SLC35B4, SLC35D1, SLC35D2, SLC36A1, SLC36A2, SLC36A3, SLC36A4, SLC38A1, SLC38A10, SLC38A11, SLC38A2, SLC38A3, SLC38A4, SLC38A5, SLC38A6, SLC38A7, SLC38A8,
SLC38A9, SLC39A1, SLC39A10, SLC39A11, SLC39A12, SLC39A13, SLC39A14, SLC39A2, SLC39A3, SLC39A4, SLC39A5, SLC39A6, SLC39A7, SLC39A8, SLC39A9, SLC3A1, SLC3A2, SLC40A1, SLC41A1, SLC41A2, SLC41A3, SLC43A1, SLC43A2, SLC44A1, SLC44A2,
SLC47A1, SLC4A1, SLC4A10, SLC4A11, SLC4A2, SLC4A3, SLC4A4, SLC4A5, SLC4A7, SLC4A8, SLC4A9, SLC50A1, SLC5A1, SLC5A2, SLC5A5, SLC5A6, SLC5A7, SLC61A1, SLC66A1, SLC6A1, SLC6A11, SLC6A12, SLC6A13, SLC6A14, SLC6A15,
SLC6A16, SLC6A17, SLC6A18, SLC6A19, SLC6A2, SLC6A20, SLC6A3, SLC6A4, SLC6A5, SLC6A6, SLC6A7, SLC6A8, SLC6A9, SLC7A1, SLC7A10, SLC7A11, SLC7A13, SLC7A14, SLC7A2, SLC7A3, SLC7A4, SLC7A5, SLC7A6, SLC7A7, SLC7A8,
SLC7A9, SLC8A1, SLC8A2, SLC8A3, SLC8B1, SLC9A1, SLC9A2, SLC9A3, SLC9A4, SLC9A5, SLC9A6, SLC9A7, SLC9A8, SLC9A9, SLC9B1, SLC9B2, SLC9C1, SLC9C2, SLC9D1, SLCO1A2, SLCO1B1, SLCO1B3, SLCO2A1, SLCO2B1, STIM2,
SURF1, SVOP, TAP1, TAP2, TAPBP, TCIRG1, TIMM17A, TIMM17B, TIMM22, TIMM23, TIMM44, TMC1, TMC2, TMEM266, TMEM37, TMEM38A, TMEM38B, TMEM63C, TOMM20, TOMM22, TOMM40, TOMM7, TOMM70, TPCN1, TPCN2,
TPTE, TPTE2, TRAPPC10, TRPA1, TRPC1, TRPC3, TRPC4, TRPC5, TRPC6, TRPC7, TRPM1, TRPM2, TRPM3, TRPM4, TRPM5, TRPM6, TRPM7, TRPM8, TRPV1, TRPV2, TRPV3, TRPV4, TRPV5, TRPV6, TSPAN1,
TTYH1, TTYH2, TTYH3, TUSC3, UQCR10, UQCR11, UQCRC1, UQCRFS1, UQCRH, UQCRQ, VDAC1, VDAC2, VDAC3, ZACN, ZDHHC13, ZDHHC17, ZP3

Gene list: substrate-specific transmembrane transporter activity
Enables the transfer of a specific substance or group of related substances from one side of a membrane to the other. (Gene Ontology, GO_0022891)
Link: http://amigo.geneontology.org/amigo/term/GO:0022891
